# HP_ABNORMAL_GAMMA_GLUTAMYLTRANSFERASE_LEVEL

Organism: Homo sapiens
Source: MSigDB 2026.2.Hs, Human Phenotype Ontology

Abnormal gamma-glutamyltransferase level. Any deviation from the normal level of the enzyme gamma-glutamyltransferase (GGT). GGT is mainly present in kidney, liver, and pancreatic cells, but small amounts are present in other tissues. []

Members (61):
- TNPO3 (transportin 3)
- XK (X-linked Kx blood group antigen, Kell and VPS13A binding protein)
- KIF12 (kinesin family member 12)
- TRMT10C (tRNA methyltransferase 10C, mitochondrial RNase P subunit)
- LIPA (lipase A, lysosomal acid type)
- SLC37A4 (solute carrier family 37 member 4)
- BCS1L (BCS1 ubiquinol-cytochrome c reductase complex chaperone)
- MICOS13 (mitochondrial contact site and cristae organizing system subunit 13)
- NPHP3 (nephrocystin 3)
- LYRM4 (LYR motif containing 4)
- ALMS1 (ALMS1 centrosome and basal body associated protein)
- MPV17 (mitochondrial inner membrane protein MPV17)
- LYN (LYN proto-oncogene, Src family tyrosine kinase)
- GPD1 (glycerol-3-phosphate dehydrogenase 1)
- SPIB (Spi-B transcription factor)
- IL12RB1 (interleukin 12 receptor subunit beta 1)
- DZIP1L (DAZ interacting zinc finger protein 1 like)
- WDR83OS (WD repeat domain 83 opposite strand)
- SLC51A (solute carrier family 51 member A)
- IRF5 (interferon regulatory factor 5)
- LRP5 (LDL receptor related protein 5)
- MARS1 (methionyl-tRNA synthetase 1)
- AP1B1 (adaptor related protein complex 1 subunit beta 1)
- SLC2A2 (solute carrier family 2 member 2)
- IL27RA (interleukin 27 receptor subunit alpha)
- GGT1 (gamma-glutamyltransferase 1)
- INSR (insulin receptor)
- TNFSF15 (TNF superfamily member 15)
- VPS33B (VPS33B late endosome and lysosome associated)
- SLC2A1 (solute carrier family 2 member 1)
- PKD2 (polycystin 2, transient receptor potential cation channel)
- ATP8B1 (ATPase phospholipid transporting 8B1)
- ABCB11 (ATP binding cassette subfamily B member 11)
- SEC63 (SEC63 protein translocation regulator)
- COG6 (component of oligomeric golgi complex 6)
- SLC25A13 (solute carrier family 25 member 13)
- UBR1 (ubiquitin protein ligase E3 component n-recognin 1)
- ALG8 (ALG8 alpha-1,3-glucosyltransferase)
- MMEL1 (membrane metalloendopeptidase like 1)
- IARS1 (isoleucyl-tRNA synthetase 1)
- GIMAP5 (GTPase, IMAP family member 5)
- MYO5B (myosin VB)
- TREX1 (three prime repair exonuclease 1)
- IFT56 (intraflagellar transport 56)
- PKHD1 (PKHD1 ciliary IPT domain containing fibrocystin/polyductin)
- SLC51B (SLC51 subunit beta)
- VIPAS39 (VPS33B interacting protein, apical-basolateral polarity regulator, spe-39 homolog)
- SC5D (sterol-C5-desaturase)
- DCDC2 (doublecortin domain containing 2)
- MRPL3 (mitochondrial ribosomal protein L3)
- PSKH1 (protein serine kinase H1)
- NEK8 (NIMA related kinase 8)
- OAS2 (2'-5'-oligoadenylate synthetase 2)
- PEX2 (peroxisomal biogenesis factor 2)
- FCSK (fucose kinase)
- PRKCSH (PRKCSH beta subunit of glucosidase II)
- ABCB4 (ATP binding cassette subfamily B member 4)
- IL12A (interleukin 12A)
- RC3H1 (ring finger and CCCH-type domains 1)
- POU2AF1 (POU class 2 homeobox associating factor 1)
- DEF6 (DEF6 guanine nucleotide exchange factor)

Exact source: HP:0034444
